centronuclear myopathy 1
Rattus norvegicus, Alliance of Genome Resources disease annotations

An autosomal dominant centronuclear myopathy characterized by slowly progressive muscle wasting and weakness involving mainly the limb girdle, trunk, and neck muscles that has material basis in heterozygous mutation in DNM2 on 19p13.2.

Identifier: DOID:0111223
Synonyms: centronuclear myopathy, dominant; CNM1; MTMR14-RELATED CONDITION
Parent terms: is a autosomal dominant centronuclear myopathy; is a congenital structural myopathy
Evidence codes: IEA electronic annotation

Associated genes (3):
- Mx1 (MX dynamin like GTPase 1): implicated via orthology, IEA based on VPS1 (Sce)
- Dnm2 (dynamin 2): implicated via orthology, IEA based on DNM2 (Hsa)
- Mtmr14 (myotubularin related protein 14): implicated via orthology, IEA based on MTMR14 (Hsa)
